# Acute myeloblastic leukemia type 3

Organism: Homo sapiens
Source: Enrichr library Rare Diseases AutoRIF ARCHS4 Predictions
Set type: genes associated with a disease
Resource: https://amp.pharm.mssm.edu/geneshot/

Genes (200):
LILRB3, SH3BP1, NOD2, BCL3, VAV1, KDM2A, WAS, VSIR, AP5B1, LCP2, ISY1-RAB43, PIK3R5, ZC3H12A, IRF5, BTK, CCR1, TNIP1, PIK3CD, CD53, SBNO2, APBB1IP, MX2, PBX2, SYK, DOK3,
EMILIN2, CTDSP1, CYTH4, ADGRE2, WIPF1, TMEM127, TRIM25, ELF4, C5AR1, MYO9B, RELT, CYBA, PILRA, DOCK8, APOBR, SUN2, CYTH1, PLCB2, NCF1B, FGR, CD4, ADGRE5, IRF1, CRTC2, ARRB2,
DNM2, NADK, PPP6R1, FBRS, RELB, PTK2B, TNFRSF14, SASH3, IL10RA, HLA-E, ARHGAP27, IL6R, ZNF710, GMIP, ARHGAP4, LGALS9, RPS6KA1, RAB35, IKZF1, TNFAIP2, FERMT3, ACTR2, TBXAS1, TAP1, NLRC5,
HLA-B, MOB3A, LAPTM5, NCF1C, TLR4, OGFR, ITGAX, LITAF, PIK3AP1, THEMIS2, MAP3K3, STAT5B, IL4R, NINJ1, VASP, LRCH4, GRK6, LYN, LCP1, GRK2, HLA-A, EHBP1L1, PLEKHO2, NFKB2, GRN,
GRAMD1A, PTPN6, RNF19B, MYO1F, MSN, ARHGEF1, RHOG, MYD88, NCF2, GBP2, PRMT2IP, PARVG, TEP1, SEPTIN9, SIPA1, NCF4, NBEAL2, NCF1, UNC13D, WDR81, CFP, TGFB1, ARHGAP45, AKNA, KLF13,
ARAP1, TYMP, UNC93B1, STAT6, LILRB2, SHKBP1, MYO1G, TFEB, STK40, KHNYN, NRROS, PPM1M, CORO1A, SMAP2, TYK2, LSP1, OSCAR, ELL, NFKB1, STXBP2, TRAPPC10, CSK, ADAM8, SECTM1, IRAK3,
MPEG1, MAPKAPK2, PARP10, MCL1, DENND4B, CSF2RB, PPP1R18, ATP2A3, INPP5D, EFHD2, PLEKHO1, MAN2B1, TICAM1, TBC1D2B, TNFRSF1B, SLC15A3, RASSF5, CTSS, HCLS1, ADCY7, FMNL1, ARHGEF2, PLEK, GAK, SPI1,
EHD1, SIGLEC9, TLR2, RIN3, RAPGEF1, TCIRG1, CHST11, HCK, ARHGAP30, PRKCD, NCKAP1L, STX11, XPO6, DOCK2, TRAF1, TLR8, EML3, GNAI2, IL17RA, ALOX5, TLN1, GPSM3, MGAT1, STAT5A, AOAH
